Cell type: Cardiovascular progenitor cell, Heart
Species: Homo sapiens
Database: CellMarker 2.0
Cell Ontology: CL:0000513
Papers: Characterization and therapeutic potential of induced pluripotent stem cell-derived cardiovascular progenitor cells. PloS one 2012 (PMID 23056209) | Expression dynamics of HAND1/2 in in vitro human cardiomyocyte differentiation. Stem cell reports 2021 (PMID 34297940)
Tissue: Heart
Condition: normal

Marker genes (7):
- ANPEP (alanyl aminopeptidase, membrane): reported as CD13; experiment (PMID 34297940)
- FLT1 (fms related receptor tyrosine kinase 1): experiment (PMID 23056209)
- FLT4 (fms related receptor tyrosine kinase 4): experiment (PMID 23056209)
- HAND1 (heart and neural crest derivatives expressed 1): experiment (PMID 34297940)
- ISL1 (ISL LIM homeobox 1): experiment (PMID 23056209)
- NKX2-5 (NK2 homeobox 5): reported as NKX2.5; experiment (PMID 23056209)
- PDGFRA (platelet derived growth factor receptor alpha): experiment (PMID 34297940)
